GO term: D-xylulokinase activity
Species: Arabidopsis thaliana
Database: Gene Ontology annotations
Description: Catalysis of the reaction: D-xylulose + ATP = D-xylulose 5-phosphate + ADP + H+.
Identifier: GO:0004856
Parent terms: is a phosphotransferase activity, alcohol group as acceptor; is a carbohydrate kinase activity
Aspect: molecular function
Evidence codes: IBA biological aspect of ancestor; IDA direct assay; IEA electronic annotation

Genes annotated directly (1):
- XK-2 (xylulose kinase-2): enables, IDA PMID:16920870; IEA; IBA

Shown not to apply (1):
- XK-1 (xylulose kinase-1): enables, IDA PMID:16920870
